Organism: Homo sapiens
Source: GTRD 20.06 (part 4 of 5)
Method: at least one ChIP-seq meta-cluster of the factor in the promoter, -1000 to +100 bp from the transcription start site

Bound genes, continued:
COA4, AEN, CORO2B, C15orf61, ENSG00000267737, LSM11, SLC38A4-AS1, ENSG00000230185, HYI, MACROH2A1, POLRMT, SCAMP3, AKAP11, MED16, SHARPIN, KCNIP1-AS1, KLF15, AC004908.2, SNW1, AC254633.1, STX17, FDXR, CHPF2, TNK2, MDM2,
ZNF778-DT, DUSP7, PMS2P3, DPP9, ZNF43, MIR3188, CDKL5, SLF1, WWC1, TAB3, SNORD26, RAB4A-AS1, KLHL17, ART5, LSM4, SETD2, ENSG00000228616, EEIG2, ALPL, ANGPTL2, TMEM69, VAPA, DNMT1, RAB13, SRC,
LIN9, CERS4, SF3B4, DEF8, SIRT2, ZNF697, AUP1, BTBD1, YBX3, ATXN7, ENSG00000279212, NENF, ZSWIM4, GGA2, DHCR24, KCTD7, MAPKAPK5-AS1, AL356859.1, VPS33B, LHX4, AC117394.2, NUDT6, ZMIZ1-AS1, GTF3C2, COMMD6,
ARF6, ENSG00000223745, GNG3, ENSG00000235354, ULK1, P3H4, CYP2R1, PSMA3-AS1, LAMB2, LINC01315, UBN2, MINDY3, CAPN1-AS1, APBA3, ENSG00000239969, PKNOX1, SLC41A1, NEPRO-AS1, MTRFR, RN7SL688P, SHLD3, RPSA, ZNF746, ATP1A1, NBPF12,
FAM76A, JKAMP, SERTAD3, ATOH1, TRIM47, ENSG00000268133, GOLGA2, P4HB, TSLIG1, PLCD1, TMEM54, CCNYL1, NUDT16L1, HIPK1-AS1, RPS2P32, PDXDC2P, FLVCR1, LDAH, CAMK2D, AC006483.2, ZCCHC2, PRDX3, ERCC4, AC091045.1, FGGY,
KLC4, CARS1, LINC02777, HMOX1, TMEM50B, PTPRJ, CALM2, ENSG00000230183, LINC00881, MIR3154, FRAT2, FBXO28, LINC02003, SH3BP2, SLC7A5, WAS, DRC4, UFSP1, NAIF1, ITPKC, ENSG00000267228, ZNF626, C16orf46, SELENOI, STUB1-DT,
LRRC8C-DT, EIF4E3, ZFP82, SPHK2, XRCC5, PYCR2, GTF3C3, ZSWIM2, MCM7, KLF3, ENSG00000261431, CASD1, CFAP410, ENSG00000256632, ZNF561, ENSG00000242073, TMPO, AC009403.2, AC003102.1, SYAP1, ENSG00000258048, NEDD8-MDP1, ENSG00000254929, PTPN23-DT, GABPA,
XPNPEP1, PABPC5-AS1, ABHD8, ACACA, GK, RBKS, FRG1-DT, ENSG00000261071, KCNH8, ZNF35, RIOK3, USP8, SELENOK, ENSG00000283580, STK11IP, TSNAX-DISC1, GTPBP2, TBC1D17, YIPF7, SATB1, BROX, ENSG00000263709, ICA1L, NIPBL, CCND3,
KCTD6, GRB10, ZNF232, CEP19, EXTL3, SMARCD2, ZNF778, KCNT2, PSMD9, ABCA2, NCEH1, MAP3K6, CDC50A, CHUK, TMEM115, RBM12, ENSG00000253603, CCDC124, ENSG00000224897, ABLIM2, ENSG00000232104, ARRDC4, NKAIN4, SMARCA4, RAB43,
SKP2, KICS2, AC017100.1, PAK1IP1, GPATCH8, PIPOX, PLA2G12A, EHBP1, PROC, ENSG00000260657, LMNA, LAPTM4B, BACC1, FBXO34-AS1, MAP3K15, POM121C, PTPMT1, RPS13, DLC1, RSF1, MRPL39, SLC27A4, ENSG00000279753, ZNF16, SCO2,
PLEKHB1, SH3BP5, KCNC3, ATL3, DLG1-AS1, ARHGAP8, RAB1B, UBE2D2, IRF2BPL, ENSG00000253320, DGAT1, SYT5, KLHDC8B, ANKIB1, APTR, MED30, PATZ1, CCDC92B, SCYL1, WASF1, ITM2B, CDC20-DT, PLEC, CEP83-DT, ARHGEF40,
TMED7, MTCL3, KCNV1, ZNF239, ARNT, BMP2K-DT, PDS5A, LL0XNC01-250H12.3, AP001453.1, RBPJ, ZNF783, RPUSD2, SNX13, ZNF317, UBE2Z, CCDC81, AGAP2, CNST, TWF1, RIPK4, CERS2, FMNL2, COX8A, SHBG, CLN5,
LRWD1, LARP4B, PEA15, RRM2B, ARL8B, ABHD5, ENSG00000245059, TUFT1, PAM, OFD1, ZNF688, ENSG00000261423, CCDC13, MORN1, POMT1, NDUFC2, ABHD11, CNOT7, SALL2, HMGB3P22, ZNF329, CBR4, SLC35F6, BRME1, MARS2,
TTL, GPATCH3, RAP1GDS1, BICRA-AS2, NIFK, SPATS2, CLHC1, STARD9, LINC00680, LZTS2, TTC41P, HABP4, MIR5680, ATG4D, PARL, PCNA, BMAL2, SSR1, ABHD14A, ABCD4, FILIP1L, LARP6, ACADM, ADGRL1-AS1, ENSG00000260233,
SNAI3-AS1, NEK6, PIERCE1, IFNAR2, HIPK2, DPY19L1, TMED8, ENSG00000267110, AC022182.1, ACBD4, SAYSD1, ATP1B1, SSR2, RLIM, COX6C, EOLA1-DT, AC126755.3, PMPCB, PLXND1, CCDC6, PRORP, ZNF470-DT, ZC3H18, PAXIP1, MRFAP1L2,
PEX14, VAPB, LOC105371430, ENSG00000224616, DNMBP, WBP2, ANKRD9, TOB2, ENSG00000278200, ZBTB14, PSEN2, SCARB2, GFOD3P, R3HDM2-DT, SOCS4, ZHX1, RPRD2, SCYL2, MHENCR, NIPSNAP2, RASSF5, DBNDD2, CAB39, TECPR2, EHBP1L1,
IKBKG, AC120498.9, MAP3K14, ENSG00000254678, RSRC1, TLE1, TMEM35B, ENSG00000275630, KYAT3, ENSG00000278404, SLC15A4, LRRC4, CHCHD7, RNMT, MITF, TMEM169, PAG1, DHRS1, MRPL43, KDELR2, ZNF347, SNU13, YAP1, HMGB1, TP53I13,
CELSR1, AL031432.3, TRPT1, LONP2, ANKRD54, GLUL, LINC01018, ZBTB4, AC003982.1, KLHDC1, PFN2, SLC25A44, LRP1, CSNK1A1, SHTN1, RAD9A, GULP1, UNKL, CTNNA1, CDK2, RPS26, SSX2IP, RIOK1, NHLH1, PRPF4,
NTMT1, AZIN2, PLIN3, UBA6-DT, FNDC3B, ENSG00000188223, ADGRL1, HEXA, ITGB3, ZNF800, ENSG00000223653, POLD2, SVBP, AC132872.1, RASSF8, KPNB1-DT, DUSP16, STX8, CPSF1, PDE4A, ZNF606-AS1, ENSG00000276089, PKDCC, ENSG00000225216, DOLK,
MACIR, AMDHD2, PHF21A, EN2, HECW1, PKD1, BTBD2, SSNA1, AC087289.5, GLUD1, CDC123, MIPEPP3, PRDM16-DT, PLEKHA8, CDC25B, NUDT12, LARGE1, CAMTA1, CPTP, PTPN18, SLC24A1, SUGT1-DT, INCA1, HGSNAT, AP000936.1,
AC068418.1, AL109811.4, NDUFAF1, INKA2, UFC1, HAUS7, INSYN1, MIR4634, AC002470.1, S1PR1, FBXO32, RARA, ENSG00000261832, NBN, SUGT1P3, ORC5, CTNNBIP1, SALL1, EPCIP-AS1, FBXO9, SYNPR, PDIA5, ZNF709, SNORD46, NUP155,
SLC22A17, EP300-AS1, AL391497.1, ATP6V1H, ASL, SLC4A4, POLR2F, CHST6, CEBPG, AC096920.1, CAMK2N1, GOLGA4, LUZP1, RAB3D, CMTM7, NOP14, FKBP2, MED31, CDK20, ATP1B3, ENSG00000224614, ACTN1, AL360012.1, CTBP1-AS, MIR4638,
SEPHS1, ZBTB49, CDCA7L, ZCCHC4, ARHGAP4, TEF, CIAO2B, AMN, ENSG00000267220, ADD1, FO704657.1, BTBD6, SMG1P5, SLC29A2, CAGE1, ERGIC3, AP001271.1, PARG, WWC2-AS2, SMAD4, ZWILCH, ZDHHC21, NT5DC1, COG6, FRG1CP,
PCBP4, ACTN1-DT, CCNH, MKKS, DUSP6, CMTR2, PRDM5, LAMTOR1, GTF2E2, EN1, STRN4, TDG, FSD1L, VPS53, SET, ENSG00000272741, HIVEP3, ZC3H6, SCMH1-DT, SIPA1L1, BICRAL, RAP2C-AS1, METTL23, LINC03235, BAK1,
AL162412.1, NOP16, MAP4K1, ENSG00000213904, PDGFD, SNX18, RSAD1, METTL4, WNT9B, AL354811.1, SLC35E3, ENSG00000237453, WASHC2A, SMIM12, KIFAP3, HSD17B10, MCRIP2, SNRNP70, ZNF106, CYP46A1, OTUD1, TCAF1, VPS4A, PIGS, FOSL2,
ARMC5, AC005597.1, FBXO33, ENSG00000279161, TP53BP2, JAGN1, SNRNP48, NAP1L3, ENSG00000268889, NABP2, ENSG00000230084, NIPA2, STK11, EMC3, HTT, ENSG00000228791, ENSG00000260806, TRAF3, SERPINB8, DCP1A, ENSG00000267827, EIF3J, RERE, VPS8, SKA2,
LRRC37B, ZNF624, ERICH6-AS1, PIGX, NSD3, CTU1, GAPDH, YPEL1, SIN3A, ENSG00000259609, WASHC3, TMEM91, LIN28A, CCDC28A, SSR4, AC104506.1, RPS6KB2, GCLC, TMSB10, ACADVL, PARP8, TMEM185B, SUPT3H, SELENOH, STAG3L5P,
SLC35B1, SMAD1, SLC25A24, MED8, BCORL1, MNX1, TXNRD2, UBTD2, ZMIZ1, ZNF765, FIG4, ENSG00000216775, CSTF3, DHX38, FUNDC1, AKR7A2, MAPK8IP2, CTTNBP2NL, SNX1, SCLT1, C21orf91, HYCC1, RASD2, MANBAL, DDX39B-AS1,
TRIM41, ZNF384, MIR3153, CNPPD1, ENSG00000235280, MANF, ZNF148, GSTO1, CIMIP6, CELF3, TTBK1, TLCD3B, ANKRD17-DT, CWC25, AKT1S1, FBXL12, RIMOC1, EEF1G, PIGH, ENSG00000156273, ENSG00000255073, MED13L, LOC124902280, ALKBH7, PET117,
STAT6, NNMT, HMG20B, PARM1, AC022784.3, ENSG00000124224, EIF2S1, SLC67A1, DCAKD, CEP78, ASTN1, USP40, ATXN1L, GTF3C2-AS2, AL008718.2, PIP4K2B, NOAZFP, WDR31, CCNE1, FNBP1, NTN1, ELF2, DOK1, PRKCZ, KDM5B,
CT66, ENSG00000280132, IFRD2, TPGS1, ZNF852, CARMIL3, TTC9C, ENSG00000279613, ZMIZ2, RRAS, ENSG00000272562, MIR7155, ADGRF3, FNTB, NGLY1, LINC02453, RNA5SP283, CDR2-DT, MPDZ, ASRGL1, B3GNT5, RSPH14, AL663074.1, ZNF529-AS1, EPB41L4B,
UBE2F-SCLY, NOL8, MYLK, TAOK3, TM2D1, TRAM1, PPP1R13B, H1-10, C11orf86, REL, ZFYVE19, MAP3K12, PLAG1, REV1, PIK3CD, AL161772.1, CRTC3, DEMA1, C6orf62, PNO1, AP1M1, FBRS, TBC1D9B, SRSF2, RPL36A,
MRPL10, MRPL40, GSK3B-DT, RSPH6A, ST3GAL3, ENSG00000280331, TSPAN6, MANEA, SLC66A1, ATAD2B, PRR5L, GNRHR2, UNG, STUB1, CEP131, CYFIP1, AL157904.1, HDHD3, DPF1, WNT3, LYPLA1, ENSG00000261595, ENSG00000263146, RAD54L, DCTN1,
AL162258.2, NDFIP2, ZNF571, FZD10-AS1, ITGA6, NRM, NOC2L, ZBTB38, LOC124901582, BLTP2, Metazoa_SRP, RN7SL521P, AC007563.2, WTAP, ATP6V0B, WDR20, NDOR1, DCP2, MCM3AP, AGPS, PIK3CA-DT, GCC1, SNX7, IPO5, TMEM177,
EEFSEC, CLYBL, ZNF333, UTP6, TSKU-AS1, ENSG00000272556, STIM2-AS1, NOS1AP, ZNF229, CNOT4, ENSG00000260778, ZNF410, OSBPL8, THRAP3, PSMB7, PDGFA, ZEB2-AS1, LGR5, RAPGEF4, RNF103, LOC101927687, SCAMP5, TDP1, AP006621.1, SH3GLB2,
MIMS1, ENSG00000281311, TBC1D22A, B3GALT6, ACP1, INVS, LIMS2, NME1-NME2, ARHGAP42, AJM1, CYRIB, SNORD2, SLC38A2, SEC61G-DT, AC017083.1, ZNF232-AS1, FLAD1, CADM2, AC005523.1, BRMS1L, ENSG00000259984, LINC03048, CDC20, TIMP2, FAM86MP,
TSPAN9, SLC30A9, ENSG00000214826, ENSG00000224647, NHSL1, GLIS2, ORC3, HMGA1, H2AX, MRPL20, MIPOL1, ZNF674-AS1, CD99P1, SC5D, COMMD4, ATG4C, H4C2, RAF1, HAUS8, ENSG00000246889, USP4, DLGAP3, PER2, SMC6, DDX18,
DCXR, LMNTD2, ZNF318, ZNF530, SHC2, PHLPP2, WARS2, ENSG00000236677, LIFR, MYBPC2, SHCBP1, CACNB1, ERI3, MRPL3, UHRF1, ZNF540, IL5, TMEM187, GNPTG, MDH2, WNT7A, IRF2BP2, TGM2, ENSG00000263620, SNX10-AS1,
DGCR2, MCOLN2, AL035420.3, GIPR, ATAD3A, UBE2L3, BCAR3, MALAT1, TMED1, PSMF1, CACYBP, SLC75A1, MAPK10, GIN1, ZNF853, ZNF667-AS1, TUFM, PLBD1-AS1, NCBP1, TRMT10B, USP16, AL138831.1, TIGD7, LINC02609, ENSG00000248092,
SLC35B2, ERCC5, PRPF19, ENSG00000255330, PPP2R5B, SAXO2, AC018653.1, FUS, SMAD5, DPH6-DT, ENSG00000273299, CRTAC1, TMEM268, NSUN4, PPA1, RIC3-DT, PPP6R2, NEU1, ZNF681, SNX12, PCDH11X, AC009133.2, SMIM19, BBC3, CECR2,
MALT1-AS1, AUNIP, VAMP1, MVB12A, SNORD43, DTNBP1, DPAGT1, ENSG00000267532, XKR4-AS1, ELL2, SLC25A30, VPS37C, GREB1L, VPS72, RNF113A, SSBP1, ENSG00000280187, SLC4A8-AS1, THTPA, C3orf38, MTA3, TIPRL, VPS28, TATDN2, ALG5,
FIGN, SLC25A28, MIR1302-3, ENSG00000213438, AC233280.1, TINF2, TMEM94, PDE3B, ATXN7L1, TNIP2, GARRE1, PCSK2, NUP43, MCEE, AKAP1, MXD1, MYORG, YIPF4, PDSS2, FAIM2, ATP6V0E1, ZNF835, ENSG00000228288, KANK1, RBM33-DT,
RAB30, WNT5B, SIK3, RPL37, MYO9B, AFG2A, PHETA1, MZT2B, LHFPL6, LRRC32, MCPH1, ZNF451, CHRNA4, LDLRAD4, TTC17, ENSG00000248235, TRPM7, MAFB, LRP5, ADAM11, TMEM219, CPLX2, BBS1, RASIP1, GUCD1,
MPP2, PAK4, ENTPD5, ENSG00000274259, ENSG00000259280, SETX, RAVER2, H1-5, NUP54, LINC01273, RASSF4, MEPCE, UACA, NIPAL1, DNAJC6, ZNF286A, PTPN21, CD47, FOXP4, EIF2AK2, AC025810.1, CYTH1, SRSF8, HPS1, KCNH2,
THG1L, RAPH1, DNAJB13, BCLAF1, FAM219B, ABCB9, LINC01679, QSER1, FAM111A, RPL21P122, FAN1, AC015802.4, AC078846.1, SNORD84, FBXO38, ZNF135, KCNG3, TREX2, PCDH8, MYO19, TYSND1, ZFAND1, LMLN, ENSG00000245958, ARHGAP5,
ENSG00000257953, ARHGEF26, AHCTF1, ENSG00000260018, RPS17, COG1, AC010761.5, LANCL2, METTL9, ZNF747-DT, LOC124900193, KCNC1, WDR83OS, LOC107984851, TRADD, ENSG00000262879, MPST, NBR2, RRP7A, PRPF39-DT, ENSG00000255507, WDR77, AZIN1, GLYCTK, ENSG00000274086,
DLG1, RRS1-DT, BX323046.1, SPAG1, PLXNA2, TMEFF1, NSMCE2, CEP350, AP3M1, SLC43A1, DDX19A-DT, NDRG1, RIC1, MRGBP, ZNF12, SAXO3, TET2, PEG10, METTL21A, PLEKHG4B, NDUFB5, CEP72, ETFBKMT, PDZD11, ENPP1,
TMTC1, NOSIP, EEA1, BUB3, IMPA2, LRRC47, LSM5, CSNK2B, PRKG1-AS1, CNPY4, ZFP36L1, ZNF487, NOP56, AC134772.1, ALS2, AC007686.3, ENSG00000283233, ATP5PB, TSPAN4, AVL9, SCFD1, ZNF18, LOC100287808, SCAI, IDH3B,
PLPP6, ENSG00000231294, ADGRV1, STAT1, POLR1A, ZKSCAN8, TSPO, IQGAP3, ZCCHC24, DTWD1, TMEM182, GON4L, MTNR1A, ARMCX2, ZNF490, SHMT1, RPP21, MED25, ZFAND5, BICD2, NINL, AL138831.2, RWDD2A, EPN2, PPP1CC,
AMDHD1, TRMT5, ZNF17, PIK3R1, RIPK1, LOC101928053, AC069213.1, COL24A1, NUDT18, TLCD1, HK2-DT, USP24, OSGEPL1, CTDSP1, CNBP, EPHB3, LOC100128093, TSPEAR-AS1, ARL4C, IL6ST, PPFIA1, IL1RAP, MAP1A, BLOC1S6, NDUFAF8,
DGAT2, TBXAS1, DGCR6L, DCP1B, IRF2-DT, MTR, AC004825.2, CLBA1, CHRND, UBE2L5, MCMBP, CDIN1, AC011509.2, PSMD11, ZNF768, ARMC1, ZNF878, ENSG00000281873, GNG7, ENSG00000249650, POP5, ENSG00000229388, MAX, ZNF596, RILPL1,
CDK10, PPP4R3B, ELOC, POLR1HASP, AC009961.1, PCGF1, KLF4, CARD19, TRUB2, PRDM15, GLRX, RBCK1, MTX2, ZNF84, AL353708.1, LARS1, ATP6V1G2-DDX39B, WDR47, USP49, HEATR1, TSNAX, LRRC75B, PEX12, SEC61G, LRRC46,
RPIA, TLCD5, RNF111, ANO3, FCHSD2, RP9, MRPS10, AL590787.1, GTF3C6, XPO7, LARP1, RPL3, YWHAG, IPO8, SAP30BP, LLPH, CTDSP2, LUC7L2, SNORD60, MSL2, TEAD3, PPP2CB, PASK, SLC39A14, HNRNPM,
SUV39H2, GPAM, E2F4, METTL25B, REX1BD, UBXN11, KCNJ2-AS1, PPP4R2, HIBCH, LGMN, TP53TG1, FANCI, EFCAB6-DT, FZD7, KLHDC3, TRIM23, LAMTOR5, D2HGDH, DAZAP1, STK40, CHORDC1, KCNN4, ZNF251, ENSG00000234535, FGF10,
ENSG00000225446, AQP3, SETD4, MAFK, TRIP4, FBN2, SRPK2, MFHAS1, RUNDC3B, ENSG00000267059, IPPK, RBM12B-DT, IWS1, SOX2-OT, AFG3L1P, TXN, TOLLIP-DT, FN3K, KTI12, ZNF350, PDPR2P, ATF1, KIAA0513, ZFAND2A, CCDC40,
MRFAP1, RTL6, FRAT1, ATOSB, MISP3, PTPRH, SDE2, AL138762.1, FAM149B1, TBK1, FANCD2, SRGAP2B, DCTN3, MDM4, PNMA1, ENSG00000250938, LMTK1, SYS1, PRXL2C, AF129408.1, Z99774.1, GFOD1, ENSG00000250622, MTCP1, FGF14,
RBBP6, DET1, BLTP1, ZNF140, MAD2L1BP, MLF1, LTN1, EVA1B, TMEM50A, MTA1, GDF5, CIP2A, RNU4-1, NOMO3, ZNF704, AMIGO3, ENSG00000263063, XKR6, SLC35A3, ENSG00000263020, CRB2, ENSG00000271855, MZF1, ENSG00000279799, NVL,
COPS7A, NDST2, ENSG00000257060, FAM76B, ABCB6, IGSF9, YAE1-DT, DTX1, SMIM10L2A, ENSG00000243501, TENT5B, CLTB, ZNF599, KIF21B, ASCL1, ENSG00000259319, GPBP1L1, ZNF761, CHST14, NFATC1, HSPBAP1, DDX24, RAB11FIP5, PAQR9-AS1, PAFAH1B2,
PEX6, SEPTIN2, ENSG00000260148, FAM107B, RFX8, B4GAT1-DT, CASC2, MIR3665, ACAP3, CLCN2, FBXL16, NDEL1, FKBP7, RTF1, COL5A1, MCCC1, AL137027.1, LINC01144, MPP3, SMIM15, CCNB3, SPRY2, NLGN2, ENSG00000228201, IGF2BP3,
CT75, MMP15, RGS19, ENSG00000267188, YRDC, ASB6, TASOR2, CSTF2T, PRPF3, UBFD1, PDPK1, TOP1MT, PRRC1, RAE1, PXN, EMC10, CSF1, NKIRAS2, SAPCD2, ZIK1, ZSCAN5A, FBN1, AGA, IER3, KAT7,
HHATL, DTX4, PPP3R1, UQCC3, STOML1, TAF6, ARHGEF16, NAPG, UBR2, THAP8, KDM6B, PPP1R13B-DT, ENSG00000279363, ENSG00000248275, POLH, A1BG, CCDC127, SERINC3, STT3A, PLEKHA8P1, GALM, FOXRED1, ARHGAP26, AC008403.3, HECW2,
RPN1, NOL6, NEFL, EPB41L5, DLX2-DT, SH3BP1, SLU7, ALDH7A1, PFAS, RFC5, CDH8, RAD51C, ZNF354C, GPN1, ZNF654, UBXN2A, TMEM245, ENSG00000237298, SPEN, DDX19B, ENSG00000265257, DNAI1, DCUN1D2, STX10, CELF5,
KIAA1586, BZW1, AL160291.1, KLHDC10, FAM13C, LRFN4, UPF2, GTF2H4, NAA10, IFT54, GSTM4, ENSG00000225138, TSACC, AC074212.1, COPG1, IRF9, POLD3, MANEA-DT, BCL2, HSPA5, OXTR, SLC41A3, HNRNPF, KBTBD6-DT, MKRN3,
FMC1-LUC7L2, AC020765.2, VDAC3, TLN1, COX6A1, MTX3, ENSG00000228293, ERV3-1, ZBTB10, LOC105370532, JTB, PRKAB1-AS1, LOC107984643, ENSG00000203761, EPHA4, CANT1, PCOLCE, RPL22L1, EIF4E1B, CALCB, APP, LINC01547, MVD, SAMD11, NME4,
ZIC4, RAB12, SPIN4, SNHG25, VLDLR-AS1, ENSG00000263293, ZNF48, TSFM, RNF220, DMAP1, AAAS, PPP1R3G, ZNF692-DT, GSS, ANKRD11, RAB2B, ENSG00000224027, TMEM120A, TRIP12, TMED7-TICAM2, ETNK2, PTK2, IL5RA, CATSPERG, ENSG00000272410,
KIF14, WDFY4, FBXO34, CABLES2, NOPCHAP1, PIGW, INPP5K, CFAP144, C10orf143, WHSC1L2P, ARL6IP6, MTDH, GARNL3, DDA1, TDP2, NANP, PCSK4, TAMALIN, ZNF252P-AS1, CLDN4, ENSG00000112541, CLDN12, ENSG00000182257, AARSD1, ZNF407-AS1,
ZNF572, OSBPL9, AL355001.2, CPXM1, SLC66A3, FERMT2, ENSG00000272438, SFSWAP, ANKRD52, SOBP, TMF1, SNAI3, GNAO1-DT, EIF3K, ENSG00000158169, RNF7, KDM4A, AL139384.2, SDK1-AS1, CYP1B1, CKAP2-DT, SYN1, TBCA, NBPF1, FA2H,
AK3, PNRC1-DT, ST6GAL1, ENSG00000256591, VPS39, KSR1, LRRC37A5P, RIPK2, ZBTB37, NFYC, ABHD17B, NUMA1, CEND1, CRHR1, AC114730.1, TRIM39, AC004156.1, SCAF4, STARD4, RNY3, LINC01465, ENSG00000152926, CPSF3, XPO5, SERHL2,
BBX, C6orf47, RBM27, CLIC1, TBL2, CAMSAP2, MARCHF2, PRPF38A, CCDC74A, SNAP25, LPAR1, YWHAZ, AC093503.1, MAP3K13, SPINK2, USP37, AC016405.2, ACAD8, PIK3C3, IDS, ZNF174, ENSG00000186301, ZNF713, CDK11A, PKNOX2-DT,
CPSF4L, RAB1A, ELK1, TRPM4, ADGRE3, JUNB, TRIM9, VGLL3, ENSG00000204685, MAD2L1, ZNF200, ZKSCAN3, ATP6AP2, SHPK, FLJ33534, ENSG00000203497, HPN, CLASP1, TMEM70, THEM6, EIF3H, ZNF267, CFAP418-AS1, SUCLA2, KCTD18,
YBX2, AC079305.3, ZNF365, CTSH, AC009812.1, RAD50, AGBL3, NEDD4L, UVSSA, DLL4, UBE2W, OSBPL7, ANO2, DHCR7-DT, PCM1, ZNF620, ZNF335, SSB, ENSG00000166848, METRN, FRMD5, MTA1-DT, ZSCAN18, KLHL42, RNA5S13,
MTERF2, DSCAML1, FAM174A, HDAC7, AMD1, CCDC126, ARHGEF7, FBN3, PGAP2, AL645608.8, BORCS8, DPM3, SFI1, IFI27L2, NUTM1, CADM3, MYLIP, DIO3OS, H2BC7, IL4I1, LOC124902769, C14orf132, ENSG00000260498, RAB32, ENSG00000269038,
DCAF7, MGAT1, MMP11, RFC1, GNAO1, MAP2K5-DT, TMEM259, ENSG00000228956, TEX261, SLC33A2, NPAT, PELI2, KLHL21, HERPUD2-AS1, FAAP20, ZNF805, XRCC1, MSH2, ANK2, ARL5B, OSBPL3, CDK1, ENSG00000206120, EIF3L, NTRK3,
SLITRK3, PTGER1, ERCC1, RCBTB1, HSDL2, CCT2, TLE2, AL392046.1, MIR125B1, SREK1IP1, TWNK, SLC37A3, SUMO3, MRPL21, ZNF23, EMG1, TOR1A, ELP2, AL109945.1, METTL1, SEMA3C, ATP13A2, CWF19L2, RPUSD1, NFAT5,
HM13, TNKS2-DT, ENPP3, E2F5, SNORD59A, CSRNP1, SUPT16H, PNPLA3, RPP14, CDC37L1, ENSG00000279781, TTC8, GNAI1, SPCS2, PIGO, CRIPT, MINK1, RNASEH2C, ARPC5L, ELMOD2, ENSG00000268107, COA6, MINCR, ZNF322, EBF4,
TAF8, ELAVL1, ENSG00000279369, ZNF26, LOC124904642, PANK4, AQP5, ENSG00000177337, ADAMTSL4, PFKP, ZNF623, PCNPP2, MAML3, ZNF710, CERS1, SLC35B4, RBM39, TMEM161B, TAF11, ARID1B, UBA1, ERC1, LOC105369147, EFCAB10, HPS3,
ARAP2, ENSG00000256500, GCSIR, KIF4A, NEO1, PLEKHO1, SDHA, PHLDB2, TIMP3, CDO1, SESN1, CEP295, ATP1A1-AS1, PGBD1, POLR3E, ZNF594-DT, MIR6853, NCS1, ENSG00000251604, AKIRIN1, DCTN6-DT, DGCR5-1, TAOK1, NR2F2, MIR301B,
ATR, DIXDC1, MSI1, ECI2, ZNF625, GMIP, NHLRC3, ARHGEF19, TYK2, DEDD, NFIX, NET1, C6orf58, MTHFD2L, TENT2, NTNG1, KPNB1, LRP2BP, PLPP3, PXK, FHIP2B, ENSG00000272693, CD24, TNRC6B, ITGA5,
SLC9A5, PAOX, ZPR1, C17orf58, TMEM255B, INTS12, IL17RA, NACC2, MBTPS1, GOLGA1, FZD10, ZNF428, LRP4, RWDD3, ZNF711, HNRNPUL2, NUP205, DNAJC1, IFT172, NUTF2, RPL27, FKBP8, ZSCAN16, ENSG00000264300, CETN3-AS1,
CSTF2, ATP8A1, MREG, IFI16, ZFP2, ENTR1, TPCN2, SERBP1, RPS6KL1, ESYT1, H2AZ1, ENDOG, ENSG00000262660, ESPNL, STXBP1, PSMG1, DNAJC3-DT, NAA38, LOC124900339, LMAN1, AC026458.2, PCGF5, TFCP2, SENP1, SRP14,
PRSS35, ATF6B, AK8, TSGA10, FCHO2, FBXL5, LRBA, MIR6781, SETD9, WDR5, ABCC10, UCHL5, FGF14-AS2, DEXI, STAM2, RPS12, EIF4EBP1, GIT2, RGS12, ASPNAT, LINC02140, TEX2, AC100788.1, ZBTB8B, NFATC2,
SSC4D, PRCP, VPS18, TBC1D5, RGS2, BLTP3A, IDH1, DNAJC3, EXOSC10, DBR1, WRAP73, CD99, ELN, THSD4, NPDC1, FAM47E, PHIP, RNU2-17P, RXRA, ENSG00000236269, RASSF1-AS1, TMEM175, ING1, LPCAT2, RRP9,
MAST2, PARD6A, PSME3IP1, ZNF570, LIMK1, MIR100HG, FYN, MRPL1, PMPCA, GUSBP2, BMPR2, NRG4, ENSG00000267760, TNRC6C, AP001160.2, ANKRD12, SLC25A4, AC024575.1, ARL4D, SNORD58B, TRIM8, NUBP2, CFAP298, ASB13, CIPC,
ZNF836, ZC3H15, BUD13-DT, ST3GAL4, BAZ1A-AS1, KLLN, FSAF1, GOPC, CNBD2, VAMP8, DNAAF5, BCL6B, RAB3GAP1, FKBPL, CHRAC1, IQSEC1, PNRC1, ANKRD36, ITFG2, SLC16A1, IQCC, ENSG00000264860, KCTD21, ZSCAN31, SCARNA2,
PRDX1, ENSG00000174840, ENSG00000272617, ENSG00000279865, AC026691.1, ENSG00000281501, EIF4ENIF1, DPY19L3, AP001437.1, RN7SL2, MPHOSPH9, LOC107985532, SAP30, RNU6-1, COX7C, SNHG26, LRP11, COA8, NCAM1, ZNF268, VSTM2L, RRP15, ZDHHC7, GALP, ANOS1,
ZNF767P, RNFT1, CEP120, KLRG1, ENSG00000272752, NFU1, ABCB8, TM9SF4, EWSR1, RPL36, RAB10, ERI2, SCAF11, SELENOF, THUMPD1, POLR3A, NEDD4, LRRC58, ZNF394, DNAJC11, SLC6A8, MIA3, GAS7, SCUBE3, COG4,
PAIP2, ZNF736, LFNG, ENSG00000261002, WDR41, PREX2, SLC9A8, TOM1L1, RAB27A, KATNA1, ILRUN, KCNK12, ZNF493, ENSG00000256861, RAB3IL1, PFKFB4, ADAM10, MYDGF, SLC18B1, KYAT1, SULF1, GATA3, GRAMD1A, PTGR2, AC104964.2,
PPP2R3A, FAM156A, LOC124903398, SGSM2, CYC1, CYB5R1, AC064801.1, SLC19A1, ENSG00000266969, PGAP3, TMEM39B, EIF2A, ENSG00000267581, ASTN2, SMIM32, STT3A-AS1, RPL23AP7, TBC1D10A, CSTF3-DT, SLC12A8, NUDT14, CMIP, LOC124903852, AC106028.2, POLD4,
SIAH1, NYNRIN, GDAP1, SMG1P3, ENGASE, RNPEP, PROM1, UBE2D3, ACTR3B, RTKN, VPS13A, ISY1-RAB43, CENPB, LOC105370047, TRPC4AP, HACE1, CCDC178, EXOC3, ENSG00000249494, PCBP1, TBC1D22B, ZNF813, JUP, AMACR, TMEM256,
TRIM27, LINC01970, FAM227A, SUN2, AGPS-DT, PTDSS2, TPCN1, SIRT3, MACF1, ZNF432, SLC71A1, COQ10A, ERMARD, MELTF-AS1, SNHG28, ENSG00000278918, MYPOP, KAT5, GART, RAB11B, USP21, CXXC1, YME1L1, SVOP, AC051619.8,
MCAM, PSMB3, AL096828.2, PITPNC1, ARMH4, WDFY3-AS2, ENSG00000254553, HOXA13, CT62, CALD1, AC137630.3, AL353803.4, SEPTIN11, MELK, FASTK, ENSG00000267416, PIP5KL1, ENSG00000246334, GDI2, UHMK1, TSLIG2, EXD2, ENSG00000225880, UBL7, FAH,
OTUD6B-AS1, AC092117.1, ZNF112, ATP6V0A1, AC021491.3, C1orf167, NDUFB9, PPIE, PTPA, YTHDF2, SKIC2, NLE1, DIPK2A, EXOSC3, AC012313.7, NKD1, TIFA, CCT8, TMCC3, PIKFYVE, OVCA2, ZNF629, ILKAP, AC008543.5, BOLA3,
MORF4L1, LAMTOR3, NRXN2, ENSG00000272104, LOC124904535, PSMA3, SPIRE1, RHCG, DBF4, DMXL1, TRAM1L1, GFM1, GM2A, MIDEAS, OLFML3, SLC26A6, LOX, XTBD1, SMAD6, ZNF543, RNF24, DCXR-DT, CCSAP, ESD, ERBB2,
RSU1, LOC127814295, OIP5-AS1, RPL7A, SHANK2, CDC37L1-DT, RND3, RTEL1-TNFRSF6B, RNU6-9, CKLF-CMTM1, CHGB, EFNB3, LRRC49, DNMT3A, EFEMP1, ZNF575, SARS1, TMEM234, WFDC3, SLC38A3, MEA1, TMEM37, DUBR, TDRKH-AS1, SNX5,
SLC39A6, PXT1, ATP5F1A, SLC35A5, RTL10, PKM, FAM162A, ULK3, VPS37A, ENSG00000268750, AC074044.1, AAMP, SNHG11, RBPMS, AC015726.2, KDM3B, CCDC148, SNPH, VPS50, HYAL2, SYCE2, ZNF461, MRFAP1L1, STAU1, ERICH6B,
SCRIB, MTFP1, PPP1R11, TMX2-CTNND1, PFKFB3, MBD2, GAS1RR, LOC124903750, ENSG00000144785, ALDOA, CCDC28B, ANKRD46, HEXD, LSAMP, PTCH2, CLGN, TMEM200A, R3HCC1, DNM3, EID1, SAP30L, ENSG00000259687, ATXN7L3, ENSG00000181222, RPS24,
HSPE1, TPK1, FBXO25, PNP, SLC23A2, NCKIPSD, BEND3, LCOR, PLEKHH2, RIPOR2, RASA2, ZNF724, MARK3, ENSG00000272162, KBTBD11-AS1, TMEM217, KLC2, COL6A1, MAGT1, LMTK3, ANKRD16, DDR1, SAMTOR, UBIAD1, ADGRG2,
MAP2K6, GSTP1, ENSG00000223797, RNF208, WNT7B, PFKL, NKPD1, SLC33A1, SCN4B, SORBS1, PIN1-DT, AC022509.3, WASHC2FP, CAST, PIK3CB, ARGLU1, EZR, ELAPOR2, WNK3, TIGD6, PEAK3, ENSG00000169093, HIPK3, ZNF703, CLIC4,
ANKRD10, MMP17, ZC3H7B, AGL, VLDLR, TACO1, PSMD3, LRFN3, FAM86C1P, EDA2R, KDELR1, PYGO2, MFAP1, FLJ16779, AP000721.2, CROCCP3, AC090607.5, ZNF304, ZNF235, CDIPTOSP, FDX1, JAKMIP2, CA12, ZNF281, WDR45,
USP46-DT, TCF7L2, LIPT2-AS1, CCDC9, SPIDR, DHX9, SEC11C, HSPB9, IGFLR1, AK1, WDR33, NOL4L-AS1, GDF1, IL10RB, SPNS2, FOXK2, ENSG00000273004, CTNNA2, USP45, SNURF, TSPYL4, GFUS, WSCD1, FDFT1, TNFAIP3,
VPS54, SH2D7, NUDT2, CKS2, BLTP3B-DT, RNF43, STK32C, ERMAP, IER5, PUF60, MAP3K3, CENPS, PYROXD2, CPNE1, RUFY1, ENSG00000270419, APOL2, NEUROD1, ZBTB44, RER1, AC110285.5, FOXN3-AS1, CEPT1, IFT70A, SV2A,
MRPS26, AC011498.1, DDX21, ENSG00000256925, DYNC2LI1, CBLB, S100A11, CHAF1A, PSPH, SGCB, PTEN, FBXO2, RPL24, ENSG00000237786, DDX11-AS1, INTS3, CASC11, TIA1, SHISA5, SNHG12, GRIN3B, CFAP99, ENSG00000280129, NDUFC2-KCTD14, ENSG00000272297,
BMP6, FOXO1, DISC1, MIR3913-1, ASPDH, NABP1, LOC124904795, C1orf56, ISY1, ID4, IDUA, STAU2, DONSON, LLGL2, LRRC63, ENSG00000243479, SORCS2, MGC16275, PRDM10-DT, MDP1, GFRA2, NDUFB6, SNIP1, CYP2U1, TMEM123

Factor: FGFR1 (fibroblast growth factor receptor 1)
